Organism: Homo sapiens
Source: Probes & Drugs

Targets (7):
- ALDH1A1 (aldehyde dehydrogenase 1 family member A1): biochemical pActivity 4.65
- KDM4E (lysine demethylase 4E): biochemical pActivity 4.65
- KMT2A (lysine methyltransferase 2A): biochemical pActivity 4.7
- MAPT (microtubule associated protein tau): biochemical pActivity 4.95
- MEN1 (menin 1): biochemical pActivity 4.7
- NPSR1 (neuropeptide S receptor 1): biochemical pActivity 5.3
- THRB (thyroid hormone receptor beta): biochemical pActivity 7.5

Compound: PD231933
